Organism: Danio rerio
Source: Gene Ontology annotations
Aspect: biological process
Evidence codes: IEA electronic annotation

Genes annotated directly: involved in, IEA (9):
- gpr34a (G protein-coupled receptor 34a)
- gpr34b (G protein-coupled receptor 34b)
- p2ry1 (purinergic receptor P2Y1)
- p2ry11 (purinergic receptor P2Y11)
- p2ry13 (purinergic receptor P2Y13)
- p2ry6 (pyrimidinergic receptor P2Y6)
- p2ry8 (P2Y receptor family member 8)
- ptafr (platelet-activating factor receptor)
- si:dkey-83h2.2 (si:dkey-83h2.2)

GO term: G protein-coupled purinergic nucleotide receptor signaling pathway
A G protein-coupled receptor signaling pathway initiated by an extracellular purine nucleotide binding to its receptor, and ending with the regulation of a downstream cellular process.
Identifier: GO:0035589
Synonyms: G-protein coupled purinergic nucleotide receptor signaling pathway; G-protein coupled purinergic nucleotide receptor signalling pathway; P2Y receptor signaling pathway
Parent terms: is a purinergic nucleotide receptor signaling pathway
